# methotrexate

Organism: Homo sapiens
Source: DSigDB
Evidence: ChEMBL activity

Targets (11):
- EHMT2 (euchromatic histone lysine methyltransferase 2): Potency 7943.3 nM; Potency 7519.3 nM
- POLB (DNA polymerase beta): Potency 39810.7 nM
- CYP2C19 (cytochrome P450 family 2 subfamily C member 19)
- CYP1A2 (cytochrome P450 family 1 subfamily A member 2)
- CYP2C9 (cytochrome P450 family 2 subfamily C member 9)
- APEX1 (apurinic/apyrimidinic endodeoxyribonuclease 1): Potency 19952.6 nM
- CYP2D6 (cytochrome P450 family 2 subfamily D member 6 (gene/pseudogene))
- MPHOSPH8 (M-phase phosphoprotein 8): Potency 79432.8 nM
- CYP3A4 (cytochrome P450 family 3 subfamily A member 4)
- NFE2L2 (NFE2 like bZIP transcription factor 2): Potency 580.5 nM; Potency 1458.1 nM
- HSD17B10 (hydroxysteroid 17-beta dehydrogenase 10): Potency 31622.8 nM
